GOBP_TRANSCRIPTION_BY_RNA_POLYMERASE_I
Mus musculus, MSigDB 2026.2.Mm, GO biological process

transcription by RNA polymerase I

Exact source: GO:0006360

Members (73):
Bnc1, Maf1, Dedd, Dhx33, Polr1f, Nol11, Rrn3, Zmpste24, Smarca4, Lipe, Polr2f, Polr2h, Prr7, Smarcb1, Polr1e, Baz1b, Wdr43, Atf4, Utp15, Sirt7, Nop53, Ercc3, Sf3b1, Gtf2h5, Polr1h,
Taf1a, Eif2ak3, Smarca5, Ercc6, Ubtf, Tbp, Polr2k, Mybbp1a, Ercc2, Myo1c, Polr2l, Pih1d1, Ddx21, Ncl, Actr6, Taf1b, Polr1b, Ddx11, Cavin1, Ppp1r15a, Polr1a, Phf8, Taf1, Erbb2, Macroh2a2,
Crebbp, Polr1g, Heatr1, Polr1d, Mtor, Polr1c, Pwp1, Rasl11a, Flna, Polr2e, Macroh2a1, Ttf1, Ubtfl1, Baz2a, Cebpa, Lyar, Ippk, Spty2d1, Taf1c, Tcof1, Wdr75, Dek, Mars1
